Antimicrobial peptides
Homo sapiens, Harmonizome dataset Reactome Pathways 2024

Link: https://reactome.org/PathwayBrowser/#/R-HSA-6803157
Set type: pathway
Association: protein-pathway associations from curated pathways
Measurement: association by literature curation

Genes (92):
BPIFB1 DEFB128 S100A9 DEFB134 SEMG1 ELANE RNASE6 CCR2 CLU DEFA5 PGLYRP2 BPIFB6 DEFA3 CAMP DEFB110 BPIFA2 REG3G DEFB108B REG3A TLR2 DEFB136 DEFB124 ART1 PLA2G2A PDZD11
TLR1 DEFB130A DCD BPIFB2 DEFB127 DEFB131A EPPIN LYZ DEFB126 PGLYRP1 S100A7A DEFB104A S100A8 LTF S100A7 DEFB112 DEFB113 LEAP2 BPIFA1 RNASE3 CCR6 DEFB1 DEFB132 GNLY DEFB4A
PRTN3 DEFB116 CD4 BPI DEFB125 SLC11A1 LCN2 DEFB130B CTSG LOC124904439 DEFB121 DEFA1 DEFB129 DEFB115 DEFB105A DEFB119 PGLYRP4 BPIFB4 DEFB114 PGLYRP3 DEFA4 HTN3 DEFB118 PRSS2 HSPA1A
PI3 DEFB103A ATP7A ATOX1 RO60 DEFB123 ITLN1 DEFB135 PRSS3 DEFA6 RNASE7 DEFB109B DEFB107A HTN1 RNASE8 DEFB106A CHGA
